# CYB5B

Organism: Homo sapiens
Source: Harmonizome dataset Pathway Commons Protein-Protein Interactions
Set type: interacting protein
Association: protein-protein associations from low-throughput or high-throughput protein-protein interaction data
Measurement: association by data aggregation

cytochrome b5 type B (outer mitochondrial membrane).  (NCBI Entrez Gene Database, 80777)

Genes (316):
ABHD12, ACOT8, ACTB, AFG3L2, AIFM1, ALG1, ALYREF, APP, ARCN1, ARL8A, ASPH, ATP1A1, ATP1B3, ATP2A2, ATP5F1A, ATP5F1C, ATP5F1D, ATP5MF, ATP5MG, ATP5MK, ATP5PB, ATP5PD, ATP5PF, ATP5PO, ATXN10,
ATXN2L, AUP1, AURKB, BAG2, BAX, BCAP31, BSG, BZW1, C1QBP, C3, CALM1, CANX, CCDC124, CCDC47, CCDC85C, CCT2, CCT5, CCT7, CDIPT, CEPT1, CHCHD3, CHCHD6, CHP1, CLN8, CLPB,
CLPP, CLPX, CLTA, CORO1C, COX17, COX4I1, COX5A, COX6C, COXFA4, CPT2, CSE1L, CYB5R3, DAD1, DHCR7, DHRS7, DHRS7B, DNAJA1, DNAJA2, DNAJA4, DNAJC11, DNAJC7, DPM1, ECPAS, EEF1B2, EEF1G,
EEF2, EIF2S1, EIF4A1, ELAVL1, ELOB, ELOC, EMD, EPHX1, EPRS1, ERLIN2, ESYT2, FAM162A, FAM186B, FANCD2, FANCI, FKBP8, GCN1, GID8, GIGYF1, GNB3, GTF3C3, GTF3C5, HACD3, HADHA, HADHB,
HLA-B, HM13, HNF1A, HNF4A, HNRNPD, HNRNPDL, HNRNPK, HNRNPM, HSD17B12, HSP90AA1, HSP90AB1, HSPA6, HSPBP1, IARS1, IMMT, IMPDH2, IRAK1, IRS4, KPNA2, KPNB1, KRTCAP2, LAMP1, LETM1, LMAN1, LMAN2,
LRPPRC, LYPLAL1, M6PR, MAD2L1, MAIP1, MARS1, MCC, MLF2, MLLT11, MMS19, MRPL42, MTA2, NAP1L1, NDUFA13, NDUFA5, NDUFA8, NDUFAF3, NDUFAF4, NDUFS3, NDUFS7, NIPSNAP1, NOMO3, NUCLEOLIN, NUP205, OSBPL8,
PABPC1, PARP1, PCBP1, PCBP2, PCNA, PCYOX1, PGRMC1, PGRMC2, PHB1, PHB2, PHGDH, PNKD, POLDIP2, POLR2H, PPP2CB, PPP2R1A, PPP2R1B, PPP2R5C, PPP6C, PRKDC, PSMD2, PSMD6, PTRH2, RAB10, RAB11A,
RAB14, RAB1B, RAB21, RAB5C, RAB6A, RAB7A, RAD23A, RANBP1, RANBP9, RBBP4, RCN2, RFT1, RPL12, RPL13, RPL15, RPL17, RPL18, RPL19, RPL21, RPL22, RPL23, RPL23A, RPL26, RPL27, RPL29,
RPL3, RPL35, RPL36, RPL4, RPL5, RPL6, RPL7, RPL8, RPLP1, RPLP2, RPN1, RPN2, RPS14, RPS27, RPS28, RPS3A, RPS4X, RPS6, RPSA, RUVBL1, RUVBL2, SACM1L, SCAMP3, SCO2, SDF4,
SDHA, SEC22B, SEC61A1, SEC61B, SERBP1, SFXN1, SKP1, SLC16A1, SLC1A5, SLC25A1, SLC25A10, SLC25A11, SLC25A12, SLC25A13, SLC25A18, SLC25A3, SLC25A4, SLC25A5, SLC25A6, SLC37A4, SLC3A2, SMC4, SNRPF, SPTLC1, SRPRB,
SRSF2, SSR1, SSR3, SSR4, ST13, STAT2, STAT3, STIP1, STOML2, STUB1, SV2A, SYNGR1, SYNJ2BP, TAF1, TAGLN2, TARS2, TECR, TFRC, TIMM10, TIMM23, TIMM50, TM9SF2, TMED10, TMED2, TMEM109,
TMEM205, TMEM33, TMX1, TNPO2, TNPO3, TNS2, TOMM22, TOMM70, TRAF6, TRIM28, TTC1, TUBB, TUBB2A, TUBB3, TUBB4A, TUBB4B, TUBB6, TXN, UBC, UBE2C, UCHL5, UFL1, UQCRC1, UQCRC2, USP7,
VAMP3, VAPA, VAT1, VDAC1, VDAC2, VIM, XPO1, XPO5, XPOT, XRCC5, YBX1, YWHAB, YWHAE, YWHAZ, ZMPSTE24, ZNG1F

Link: http://www.ncbi.nlm.nih.gov/gene/80777
